Organism: Drosophila melanogaster
Source: Alliance of Genome Resources disease annotations
Evidence codes: IEA electronic annotation

Associated genes (1):
- Su(fu) (Suppressor of fused): implicated via orthology, IEA based on SUFU (Hsa)

Disease: Joubert syndrome 32
A Joubert syndrome that has material basis in homozygous mutation in the SUFU gene on chromosome 10q24.
Identifier: DOID:0080278
Synonyms: JBTS32
Parent terms: is a Joubert syndrome
